Organism: Homo sapiens
Source: Rat Genome Database disease ontology annotations
Evidence codes: EXP inferred from experiment; IAGP association of genotype and phenotype

Genes annotated directly (1):
- DCDC2 (doublecortin domain containing 2): EXP from CTD; IAGP from OMIM; IAGP from ClinVar PMID:16199547; 5 more

Disease: autosomal recessive nonsyndromic deafness 66
An autosomal recessive nonsyndromic deafness that has material basis in mutation in the DCDC2 gene on chromosome 6p22.
Identifier: DOID:0110517
Synonyms: autosomal recessive deafness 66; AUTOSOMAL RECESSIVE NONSYNDROMIC HEARING LOSS 66; DFNB66
Parent terms: is a autosomal recessive nonsyndromic deafness
